Angelman syndrome
Homo sapiens, DISEASES (Jensen lab), knowledge channel; confidence from 1 to 5

A syndrome that is characterized by delayed development, intellectual disability, severe speech impairment, and problems with movement and balance.

Identifier: DOID:1932
Synonyms: AS; happy puppet syndrome; puppet children; puppetlike syndrome; UBE3A-RELATED CONDITION
Parent terms: is a chromosomal disease; is a syndrome; is a movement disease; is a Multiple Abnormalities

Genes annotated directly (3):
- AANAT (aralkylamine N-acetyltransferase): confidence 5, MedlinePlus
- OCA2 (OCA2 melanosomal transmembrane protein): confidence 5, MedlinePlus
- UBE3A (ubiquitin protein ligase E3A): confidence 5, MedlinePlus
